Organism: Homo sapiens
Source: miEAA, miRWalk GO mature

microRNAs (45):
- hsa-miR-320a-3p
- hsa-miR-125b-5p
- hsa-miR-196a-5p
- hsa-miR-15b-5p
- hsa-miR-378a-3p
- hsa-miR-296-3p
- hsa-miR-145-5p
- hsa-miR-26b-5p
- hsa-miR-30b-5p
- hsa-miR-106a-5p
- hsa-miR-18a-5p
- hsa-miR-33a-5p
- hsa-miR-335-5p
- hsa-miR-760
- hsa-let-7b-5p
- hsa-miR-193b-3p
- hsa-miR-383-5p
- hsa-miR-27a-3p
- hsa-miR-124-3p
- hsa-miR-204-5p
- hsa-miR-155-5p
- hsa-miR-425-5p
- hsa-miR-1226-3p
- hsa-miR-130b-3p
- hsa-miR-30a-5p
- hsa-miR-375-3p
- hsa-miR-98-5p
- hsa-miR-224-5p
- hsa-miR-361-5p
- hsa-miR-138-5p
- hsa-miR-193a-5p
- hsa-miR-615-3p
- hsa-miR-92a-3p
- hsa-miR-21-5p
- hsa-miR-20a-5p
- hsa-miR-128-3p
- hsa-miR-423-3p
- hsa-miR-17-5p
- hsa-miR-15a-5p
- hsa-miR-877-3p
- hsa-miR-744-5p
- hsa-miR-423-5p
- hsa-miR-1-3p
- hsa-miR-484
- hsa-miR-181a-5p

microRNA set: GO0030099 myeloid cell differentiation
